Organism: Mus musculus
Source: Enrichr library CellMarker 2024
Set type: marker genes of a cell type
Resource: http://bio-bigdata.hrbmu.edu.cn/CellMarker/

Genes (101):
Adap2, Adgre1, Adrb1, Aif1, Apobec1, Apoe, Asah1, Axl, Basp1, Birc5, C1qa, C1qb, C1qc, C3ar1, Cadm1, Cd163, Cd200, Cd200r1, Cd68, Cd72, Cd74, Cd83, Cd86, Cdk6, Cfh,
Col14a1, Creb5, Csf1r, Cst3, Ctsc, Ctsh, Cx3cr1, Cxcl16, Cyth4, Ebi3, FCGR1A, Fcgr2b, Fcgr4, Fnbp1, Fyb1, Gata6, Gpr65, Gtf2h1, Gusb, Hmgb2, Hpgds, Hspa1a, Ifnar1, Il4ra, Il5,
Inpp5d, Irf8, Itgam, Itgax, Itm2c, Lacc1, Lair1, Lgals3, Lpar6, Ly6g6d, Ly86, Map1lc3a, Marcks, Mknk1, Mmp13, Mrap, Mrc1, Ms4a4a, Naaa, Ntpcr, P2ry6, Parp14, Pf4, Pid1, Pparg,
Ppt1, Rab7b, Rbpj, Rgs10, Rtn4, Runx1, Scimp, Sdc3, Selenop, Sft2d1, Slamf9, Lat2, Slco2b1, Stab1, Stmn1, Stx16, Taok3, Tgfbr1, Tmcc3, Tmem176b, Unc93b1, Uxt, Vcam1, Vsir, Xcr1,
Zmynd15

Gene set: Macrophage Kidney Mouse
